# glucose transporter type 1 deficiency syndrome 2

Organism: Xenopus laevis
Source: Alliance of Genome Resources disease annotations
Evidence codes: IEA electronic annotation

A dystonia characterized by paroxysmal exercise-induced dyskinesia involving transient abnormal involuntary movements in the exercised limbs that has material basis in heterozygous mutation in the SLC2A1 gene on chromosome 1p34.

Associated genes (2):
- slc2a1.L (solute carrier family 2 (facilitated glucose transporter), member 1 L homeolog): implicated via orthology, IEA based on SLC2A1 (Hsa)
- slc2a1.S (solute carrier family 2 (facilitated glucose transporter), member 1 S homeolog): implicated via orthology, IEA based on SLC2A1 (Hsa)

Identifier: DOID:0090045
Synonyms: childhood-onset GLUT1 deficiency syndrome 2; dystonia 18; DYT18; GLUT1 deficiency syndrome 2; GLUT1DS2; PAROXYSMAL EXERCISE-INDUCED DYSKINESIA WITH OR WITHOUT EPILEPSY AND/OR HEMOLYTIC ANEMIA
Parent terms: is a autosomal dominant disease; is a glucose transporter type 1 deficiency syndrome; is a dystonia
